# PD228182

Organism: Homo sapiens
Source: Probes & Drugs

Targets (5):
- KMT2A (lysine methyltransferase 2A): biochemical pActivity 5.05
- LMNA (lamin A/C): biochemical pActivity 5.0
- RAB9A (RAB9A, member RAS oncogene family): biochemical pActivity 5.2
- THRB (thyroid hormone receptor beta): biochemical pActivity 7.55
- TP53 (tumor protein p53): biochemical pActivity 4.8
